Hep G2
Homo sapiens, Enrichr library DepMap CRISPR GeneDependency CellLines 2023

Set type: genes whose CRISPR knockout reduces the fitness of a cancer cell line
Resource: https://depmap.org/

Genes (437):
A1CF, ADSS2, AGPAT1, AK2, AKIRIN1, AMY2A, ANTXRL, APEX2, APH1A, ARHGAP1, ARHGEF7, ARID3A, ARL8B, ARMH3, ASF1A, ASNS, ATP23, ATP2B1, ATP5ME, ATP5MG, ATP5PF, ATP5PO, ATXN10, ATXN2, AURKAIP1,
BAZ1B, BCS1L, BET1, BIRC6, BMPR1A, BRAF, BRAP, BRCA1, BRCA2, BRD9, BRIP1, BRPF1, C18ORF21, C19orf25, C1orf122, C6orf136, CA5A, CABIN1, CACYBP, CBLL1, CCDC137, CCDC142, CCDC87, CCNC, CDK6,
CEBPA, CEBPB, CEND1, CENPF, CEP131, CHCHD5, CHKA, CHTOP, CIT, CLK2, CLPP, CNBP, CNOT2, CNOT9, COA5, COASY, COG2, COG4, COG6, COIL, COQ2, COX10, COX11, COX15, COX18,
COX4I1, COX5B, COX6B1, COX6C, COX8A, COXFA4, CPAMD8, CRAMP1, CRYGD, CSTF2, CTBP1, CTBP2, CTNNB1, CTRB2, CWC25, CXXC1, CYC1, DDX17, DDX31, DERL2, DHX30, DICER1, DNAJC13, DOT1L, DPH6,
DPPA2, DPY30, DROSHA, DUSP22, EEFSEC, EIF2AK4, EIF5AL1, ELAVL1, ELMO2, ELOF1, EMC4, EP300, EPC1, EPOP, ERCC4, EXOC8, FAAP100, FAAP20, FAF2, FAM50A, FBXO28, FERMT2, FKBP8, FOXA2, FOXO3,
FPGS, FSCN1, FURIN, GATAD2A, GATAD2B, GATB, GATC, GCN1, GCSH, GFM1, GOLGA6B, GOLGA6L6, GOLGA7, GOLGA8N, GOLGA8R, GOT2, GPAT2, GRIN2A, H2AC7, H2AC8, H2BC3, H3-3B, HAPSTR1, HARS2, HECTD1,
HNF1A, HNRNPA1L2, HNRNPR, HOXC9, HSD17B10, ICMT, IGF1R, IGSF3, INSIG2, INTS15, IRS1, ITGAV, ITGB5, JMJD6, KAT2A, KATNB1, KCNJ9, KCTD10, KEAP1, KIAA1143, KIAA2013, KIF14, KIFBP, KLF16, KMT2D,
KMT5B, KNTC1, KRABD5, KRAS, KRT31, KRTAP4-3, KRTAP5-3, LAMTOR4, LARS2, LENG8, LIAS, LIG1, LRRC37A2, LRRC37A3, LSM12, LST1, MAP2K2, MAPK1, MARCHF6, MATR3, MCMBP, MDM2, MED10, MED19, MED24,
MEIOC, METTL15, MICOS10, MICOS13, MLXIPL, MRPL12, MRPL14, MRPL16, MRPL17, MRPL23, MRPL24, MRPL28, MRPL3, MRPL48, MRPL50, MRPL54, MRPL9, MRPS17, MRPS25, MRPS27, MRPS31, MSI2, MT1G, MT2A, MTMR6,
MTMR9, MTRF1L, MXRA7, MYH10, MYL6, MZT2A, NACA2, NARS2, NDE1, NDUFA1, NDUFA10, NDUFA13, NDUFA2, NDUFA6, NDUFA8, NDUFA9, NDUFAF3, NDUFAF4, NDUFB11, NDUFB2, NDUFB4, NDUFB5, NDUFB6, NDUFB8, NDUFC1,
NDUFS2, NDUFS3, NDUFV1, NDUFV2, NFATC2IP, NFE2L2, NISCH, NPEPPS, NR2C2AP, NR5A1, NRAS, NTAN1, NUP58, NUTM2A, OGFR, OR10A4, OR10C1, OR1D5, OR1E2, OR2Z1, OR4C46, OR4K1, OR4N2, OR8A1, OST4,
OTUD5, OXLD1, PAK2, PARS2, PAXIP1, PC, PCGF1, PDCD6IP, PDK2, PEG10, PET100, PI4KB, PIAS1, PIGH, PIK3CA, PIK3R4, PLAGL2, PNISR, PNKP, POGZ, POLE3, POLR1D, POLR2M, POTEF, PPA2,
PPM1D, PPP6C, PRAMEF18, PRDM10, PRR12, PRRC2A, PSMG1, PSTK, PTCD1, PTK2, PTMS, PTP4A1, PTTG1, QRSL1, RAB10, RAB7A, RABIF, RABL2A, RAC3, RAF1, RANBP1, RARS2, RBM5, RCE1, RCOR1,
REM1, REV3L, RFC1, RILP, RING1, RNASEH2A, RNF168, RNF40, ROCK2, RPL41, RPP25L, RRAD, RRP36, RSRC2, SAP130, SEC62, SEPHS2, SEPSECS, SERINC4, SETD1B, SFR1, SHOC2, SIGLEC11, SINHCAF, SLC25A28,
SLC25A38, SLC25A5, SLC2A1, SLC38A2, SLC39A9, SLC4A2, SLX4, SLX9, SMARCD1, SMIM1, SOS1, SP2, SPIC, SPINT1, SPOP, SRD5A3, SREK1, SSX5, ST3GAL1, STARD7, STAT5A, STEEP1, STT3A, STX4, STXBP3,
SULT1A1, SUZ12, SYNCRIP, TADA2A, TAF13, TCERG1, TCF7L2, THOC6, THRAP3, TIMMDC1, TIPRL, TMEM208, TMEM242, TMSB10, TMX2, TNNT2, TOX4, TRIM28, TRIM61, TRIM71, TRMT10C, TSC22D2, UBA5, UBA6, UBE2O,
UBE2Z, UBE4B, UBR5, UFC1, UFL1, UFM1, UQCR10, UQCRB, UQCRQ, USE1, USP19, USP32, UXS1, VCF2, VCPIP1, VEZF1, VPS16, VPS26A, VPS39, VTI1B, WAC, WARS2, WDR26, WDR48, WSB1,
YEATS2, YJEFN3, ZBTB12, ZDHHC5, ZEB1, ZFPM1, ZFR, ZNF322, ZNF469, ZNF730, ZNHIT1, ZRANB2
